histone H3R8 methyltransferase activity (GO:0140592)
Homo sapiens, miEAA, GO Annotations indirect mature

microRNAs (1):
- hsa-miR-17-3p
